# KLF6 (KLF transcription factor 6)

Organism: Homo sapiens
Source: ChEA3 tissue library, brain
Content: genes co-expressed with the factor in samples of this tissue

Co-expressed genes (300):
CCN1, HSPG2, MYH9, CCN2, MYOF, SLCO2A1, S100A11, FN1, PEAR1, EPSTI1, TGM2, FLNB, THBD, CAVIN1, MSN, TAGLN2, PIEZO1, ITGB1, ITPR3, THBS1, LASP1, LAMB1, GATA2, SRGN, TGFBR2,
EPAS1, WDR1, EHD2, EFEMP1, TRAM2, IQGAP1, COL4A2, LAMC1, SERPINE1, TPM4, CLIC4, ERRFI1, JUN, ACTN1, FBLIM1, CAV1, TINAGL1, AHNAK, PRR15, TXNDC5, PLP2, ELK3, ITGA5, GJD3, OASL,
PLOD2, ETS1, P4HB, CAPN2, LOXL2, TNFRSF12A, HHEX, CRIM1, S100A10, COL5A1, RRBP1, CD109, MMP14, CAV2, MYO1C, FLNC, ZBED2, TLN1, NIBAN2, CST6, INHBA, TGFB1, MYL9, CALR, SHC1,
PDIA3, ECSCR, KRT18, COL4A1, ZYX, RHOC, ADGRG6, TBX3, ACTN4, ANXA1, LAPTM4A, BNC1, EFEMP2, MCL1, ARHGAP29, MYL6, CTNND1, FSTL1, PTK7, ENG, KRT8, MPZL2, EDN1, PERM1, PXDN,
ANKRD1, GATA3, TPM1, MYL12A, VASP, EPS8L2, QSOX1, OSMR, ECE1, SEC61A1, LRRN4, ANO9, FLNA, TMEM82, ANXA3, SEC24D, HEG1, ADM, TNFRSF1A, PERP, EMP1, PLOD1, PPIB, KRT7, LOX,
SPINT1, SEMA3F, AFAP1L1, CD151, SLC16A3, IFI16, RTL3, COL18A1, SLC4A2, ARHGEF34P, TUBA1C, SLC7A5, ANPEP, GRN, CTAGE8, CD93, ADAM9, CCN4, FOXC2, CDH5, NID2, VTCN1, PVR, MMP9, COL12A1,
TBX18, CDKN2A, TRIM25, ADAMTSL4, COL8A1, ITGB6, VCL, KIRREL1, WWTR1, PPP1R18, TGFB1I1, CYBA, CDH1, JUP, FRMD6, HAPLN1, PALM2AKAP2, LAMA5, CDH3, MYL7, IL4R, NT5DC2, FOXL1, FZD6, FOS,
NNMT, IGFBP7, GNG12, NID1, CTSZ, CLDN7, BCL9L, BMP6, FLI1, GANAB, PKP3, SNAI2, JPH2, ARSJ, LGALS3, CREB3L1, EMP3, MAN2B1, F2RL1, CAP1, LDLR, PRSS8, ITGBL1, MYC, GBP1,
SELENON, VAT1, LAMP1, LTBP2, FOSL2, CAPG, TRIOBP, ATP8B1, SQOR, CALU, MYADM, CGB7, CTB-60B18.22, LIMA1, CD164, CCDC80, SLC12A4, LGALS1, ERAP2, DSP, FXYD5, ST14, SLFN5, TIMP2, LAMB2,
COPZ2, CD59, SCARF2, ARPC1B, SVIL, GALNT2, CARD16, MXRA8, LAMC2, PXN, FBN1, APOL3, FKBP10, ARHGEF5, IER3, GATA6, PECAM1, TMED9, IGFBP3, NBEAL2, KLF2, HAND1, TCIRG1, PLXND1, TAGLN,
MMP2, PRKCSH, FAM43A, RBMS1, TNFRSF10D, COL6A2, TM4SF1, ARSI, ANXA5, FURIN, S100A16, GBP3, GABRP, ACTR3, WNT6, CD274, EHD4, SLC38A2, TEAD1, CLDN6, TPM2, TNFAIP3, DTX3L, PFN1, AGRN,
SH3BP4, CD63, AMOTL2, SERPINH1, PLOD3, CD99, CCL14, RAVER1, PDLIM7, SBNO2, PTGER2, HSP90B1, PXDC1, ADAMTSL1, ITGA3, SPOCD1, F11R, HIF1A, EPCAM, IFI44, ARX, PTPRF, MLPH, CREB3L2, PLAT
